GO term: glycogenin glucosyltransferase activity
Species: Sus scrofa
Database: Gene Ontology annotations
Description: Catalysis of the reaction: UDP-glucose + glycogenin = UDP + glucosylglycogenin. This first reaction is a self glucosylation. Further UDP-glucose goups are added to the [1,4-alpha-D-glucosyl](n) group of glycogenin until a length of about 5-13 residues.
Identifier: GO:0008466
Synonyms: 1,4alpha-glucan-protein synthase (UDP-forming) activity; alpha-1,4-glucan-protein synthase (UDP-forming) activity
Parent terms: is a UDP-glucosyltransferase activity
Aspect: molecular function
Evidence codes: IBA biological aspect of ancestor; IEA electronic annotation

Genes annotated directly (2):
- GYG1 (glycogenin 1): enables, IEA; IBA
- GYG2 (glycogenin 2): enables, IEA; IBA
